GO term: adherens junction assembly
Species: Xenopus laevis
Database: Gene Ontology annotations
Description: The aggregation, arrangement and bonding together of a set of components to form an adherens junction. An adherens junction is a cell-cell junction composed of the epithelial cadherin-catenin complex at which the cytoplasmic face of the plasma membrane is attached to actin filaments.
Identifier: GO:0034333
Synonyms: adherens junction formation
Parent terms: is a cell-cell junction assembly; is a adherens junction organization
Aspect: biological process
Evidence codes: ISS sequence or structural similarity

Genes annotated directly (2):
- znf703.L (zinc finger protein 703 L homeolog): acts upstream of or within, ISS
- znf703.S (zinc finger protein 703 S homeolog): acts upstream of or within, ISS
